Regulator: Rbmx (RNA binding motif protein, X chromosome)
Species: Mus musculus
Database: RegNetwork

Targets (1):
Prmt1
